Organism: Homo sapiens
Source: DSigDB
Evidence: approved drug, ChEMBL activity

Targets (3):
- CYP2D6 (cytochrome P450 family 2 subfamily D member 6 (gene/pseudogene)): Potency 39.8 nM; Potency 12589.3 nM; AC50 39.81 nM; AC50 3981.07 nM
- CYP3A4 (cytochrome P450 family 3 subfamily A member 4): Potency 15848.9 nM; AC50 15848.9 nM
- ADRA2A (adrenoceptor alpha 2A)

Compound: oxymetazoline
